Gene list: osteoclast development (GO:0036035)
Species: Danio rerio
Database: FishEnrichr library GO Biological Process GeneRIF Predicted zscore
Set type: genes predicted for the term from their co-expression with genes already linked to it

Genes (61):
- bmp2a (bone morphogenetic protein 2a)
- wnt3 (wingless-type MMTV integration site family, member 3)
- slc30a10 (solute carrier family 30 member 10)
- dzip1l (DAZ interacting zinc finger protein 1 like)
- entpd5a (ectonucleoside triphosphate diphosphohydrolase 5a)
- dcc (DCC netrin 1 receptor)
- cdc42 (cell division cycle 42)
- hsp90aa1.2 (heat shock protein 90 alpha family class A member 1, tandem duplicate 2)
- prkcz (protein kinase C, zeta)
- abcc6a (ATP binding cassette subfamily C member 6a)
- prp
- slc1a2b (solute carrier family 1 member 2b)
- tgfb1a (transforming growth factor, beta 1a)
- scube1 (signal peptide, CUB domain, EGF-like 1)
- sfrp5 (secreted frizzled-related protein 5)
- sema6a (sema domain, transmembrane domain (TM), and cytoplasmic domain, (semaphorin) 6A)
- wnt16 (wingless-type MMTV integration site family, member 16)
- fxyd3 (FXYD domain containing ion transport regulator 3)
- kctd12.2 (potassium channel tetramerization domain containing 12, tandem duplicate 2)
- col1a1a (collagen, type I, alpha 1a)
- mmp14a (matrix metallopeptidase 14a (membrane-inserted))
- mmp14b (matrix metallopeptidase 14b (membrane-inserted))
- fgfr3 (fibroblast growth factor receptor 3)
- pthlha (parathyroid hormone-like hormone a)
- gja1b (gap junction protein alpha 1b)
- gas7a (growth arrest specific 7a)
- pax1b (paired box 1b)
- mlc1 (modulator of VRAC current 1)
- ifitm5 (interferon induced transmembrane protein 5)
- hsp70.3 (heat shock cognate 70-kd protein, tandem duplicate 3)
- nanos1 (nanos homolog 1)
- igfbp3 (insulin like growth factor binding protein 3)
- jun (Jun proto-oncogene, AP-1 transcription factor subunit)
- msi2b (musashi RNA-binding protein 2b)
- crabp2a (cellular retinoic acid binding protein 2, a)
- bmp3 (bone morphogenetic protein 3)
- nkx3-2 (NK3 homeobox 2)
- rasl11b (RAS-like, family 11, member B)
- nsfa (N-ethylmaleimide-sensitive factor a)
- os9 (OS9 endoplasmic reticulum lectin)
- bmper (BMP binding endothelial regulator)
- ccdc80 (coiled-coil domain containing 80)
- s1pr1 (sphingosine-1-phosphate receptor 1)
- col10a1a (collagen, type X, alpha 1a)
- wnt2 (wingless-type MMTV integration site family member 2)
- mmp2 (matrix metallopeptidase 2)
- appa (amyloid beta precursor protein a)
- nog2 (noggin 2)
- egr2b (early growth response 2b)
- emx2 (empty spiracles homeobox 2)
- wls (Wnt ligand secretion mediator)
- sparc (secreted protein, acidic, cysteine-rich (osteonectin))
- slc4a4a (solute carrier family 4 member 4a)
- olfm1b (olfactomedin 1b)
- dlx3b (distal-less homeobox 3b)
- atp6v0cb (ATPase H+ transporting V0 subunit cb)
- clint1a (clathrin interactor 1a)
- bbs7 (Bardet-Biedl syndrome 7)
- kremen1 (kringle containing transmembrane protein 1)
- gnb1a (G protein subunit beta 1a)
- ihhb (Indian hedgehog signaling molecule b)
